citrate secondary active transmembrane transporter activity
Danio rerio, Gene Ontology annotations

Enables the transfer of citrate from one side of a membrane to the other, up its concentration gradient. The transporter binds the solute and undergoes a series of conformational changes. Transport works equally well in either direction and is driven by a chemiosmotic source of energy. Secondary active transporters include symporters and antiporters.

Identifier: GO:0071913
Synonyms: citrate carrier activity
Parent terms: is a tricarboxylate secondary active transmembrane transporter activity; is a citrate transmembrane transporter activity
Child terms with annotated genes: citrate:succinate antiporter activity (2)
Aspect: molecular function
Evidence codes: IBA biological aspect of ancestor; ISS sequence or structural similarity

Genes annotated directly (2):
- slc25a1a (solute carrier family 25 member 1a): enables, ISS; IBA
- slc25a1b (slc25a1 solute carrier family 25 member 1b): enables, ISS; IBA
